Organism: Mus musculus
Source: miEAA, GO Annotations indirect mature

microRNAs (1):
- mmu-miR-17-5p

microRNA set: development of primary sexual characteristics (GO:0045137)
